Transcription factor: ZBTB37 (zinc finger and BTB domain containing 37)
Species: Homo sapiens
Database: ChEA3 tissue library, hematopoietic
Content: genes co-expressed with the factor in samples of this tissue

Co-expressed genes (300):
CTB-60E11.12, TOMM20P2, ITK, RP11-686D22.6, THNSL1, SVIL2P, LMTK2, PHAF1, ARIH2OS, IFITM4P, BP-2171C21.2, TRBJ1-3, PFN1P9, TRPA1, OR9G4, ASNSP3, USP34, TCF23, PZP, SUCLA2P1, ANKRD20A18P, HIVEP2, RP11-114F3.2, SLFN12L, NELL2,
APBB1, PRR27, PDE4DIPP4, SPOP, YRDC, INGX, TRPS1, HERC2P5, RP11-131M6.1, HERC2P8, RP11-617J18.1, NPFFR1, GFRAL, MOGAT3, ZNF891, RNF125, PAXBP1P1, PIGR, MCTP1, CRTAM, RGPD5, MTND4LP2, POPDC1, MTCO3P8, CHEK2P2,
KASH5, PRAMEF1, AANAT, CFI, RPH3AL, PZP2P, FBLN7, MTND4P2, RP11-464I4.1, SLX1B, RP11-487I5.4, ATP6V0D2, SLC26A7, SGK3, RP11-361M10.3, P2RX5-TAX1BP3, ZNF969P, CTC-543D15.1, MTND3P2, MROH7-TTC4, CREBRF, RP11-15G8.1, BTAF1, BMP7, DOCK5,
WASHC2EP, MTCO1P8, STMND1, ZNF713, CTD-2311M21.2, ZNF382, GPR83, ZNF528, USP33, RETREG3, ZNF449, DNAL1, NOL4L, CTD-2245F17.3, PLA2G4B, MLLT3, FTLP6, FITM2, CHRNB4, DNAH7, PCDHA10, CA5A, NPHP3, RP11-229P13.2, PLA2G4C,
MTND4P30, OPHN1, MKRN9P, RP11-597G23.1, CICP12, RP11-680E19.1, TRMT10B, DACT3, MLXIPL, SAMD5, CYP51A1P3, KCNJ5, ADGRD1, ZNF843, TACC2, PRDM7, PTK6, GABPB2, HAP1, ERN2, RP13-198D9.4, SSTR2, OGT, GGT6, ZNF397,
SOX13, CDON, DLGAP1, SIM2, ARAP2, ADAM1B, GPLD1, GJC1, HAMP, LIMCH1, CCDC27, CCDC38, SHISA9, ATP6AP1L, SCFD1, TMEM130, RP11-16E23.4, SLC28A2, SPATA13, RP11-428G5.7, SULT1E1, UGT8, TRGV2, ASNSP1, RP4-635E18.9,
IQANK1, SLX1A, PDE4C, IYD, GTF2IRD2, CHRD, PLPP2, SLC29A4, AC110926.4, GLB1L3, SYP, TULP1, MPV17L, DDX25, ULBP2, MTATP6P18, FGD5P1, LHFPL5, CARM1LP, AP4S1, MTFMT, CHST6, AC016712.1, RP11-820K3.3, KCNG1,
SLC30A2, C1orf56, XKR9, Z97634.3, CCDC198, ZBTB8A, ABHD1, RP13-130D24.1, TRBJ1-5, WDR93, BAZ2B, RAD52, SPDYA, OTUD7B, CFAP74, USP49, BNIP3P28, TMPRSS4, NANOGP4, MCOLN2, FBXO27, PPP1CB, HIF1A, A1BG, ZNF793,
TMEM191C, TNRC6B, CCDC40, ZFP14, GTF2IP7, FER1L4, SYNRG, SLC52A1, CTB-50L17.14, KANSL1L, MTCO2P8, DRAXIN, AC129778.2, MYH7B, MAS1, PDLIM3, TSLIG3C, MS4A10, KCTD19, RP11-231P20.2, RP1-296G17.3, RASEF, PRELP, FBXO24, RP11-455G16.1,
TRAFD1, MIDEAS, ARHGDIG, SLC25A42, SRGAP3, LRRC56, NDE1P2, EPB41L4A, UGT1A1, HACE1, AC009967.3, ANGEL2, SCIN, RERG, HSD17B2, TTC22, SCN3B, TLCD2, ADAM29, RP11-749H20.3, GALNT17, TTLL10, CFTR, ABCC6, KCNK3,
ABCB5, KIR3DX1, ESYT3, REXO1L1P, DENND2A, SULT2A1, PGBD5, MCOLN3, LEP, MGAT4C, SYT16, SH2D3A, SLC60A2, LONRF2, SCRG1, LGI1, ABCC9, RP11-77H9.1, AC241377.1, MTND1P2, MACROD2, TSPAN10, TMEM38A, SECISBP2, RIMKLA,
RICTOR, KCTD1, PCDHGA8, CYP1A2, STK17B, FBXO32, PHC3, IL17RD, FNIP1, GSDMB, INKA2, RP11-347C12.1, HUNK, CLCN2, MARVELD3, RP11-44F14.1, RP5-961K14.2, LONP2, MAP3K12, SEC14L6, KLC3, LA16C-431H6.6, MED17, FUT2, TPT1P12
